Organism: Pseudomonas aeruginosa PAO1
Source: Gene Ontology annotations
Aspect: biological process
Evidence codes: IEA electronic annotation

Genes annotated directly (1):
- rhlB (rhamnosyltransferase subunit B): involved in, IEA

GO term: vancomycin biosynthetic process
The chemical reactions and pathways leading to the formation of vancomycin, (3S,6R,7R,11R,23S,26S,30aS,36R,38aR)-44-[2-O-(3-amino-2,3,6-trideoxy-3-C-methyl-alpha-L-lyxo-hexopyranosyl)-beta-D-glucopyranosyloxy]-3-(carbamoylmethyl)-10,19-dichloro-2,3,4,5,6,7,23,25,26,36,37,38,38a-tetradecahydro-7,22,28,30,32-pentahydroxy-6-(N-methyl-D-leucyl)-2,5,24,38,39-pentaoxo-1H,22H-23,36-(epiminomethano)-8,11:18,21-dietheno-13,16:31,35-di(metheno)[1,6,9]oxadiazacyclohexadecino[4,5-m][10,2,16]benzoxadiazacyclotetracosine-26-carboxylic acid, a complex glycopeptide from Streptomyces orientalis that inhibits a specific step in the synthesis of the peptidoglycan layer in Gram-positive bacteria.
Identifier: GO:0033072
Synonyms: vancomycin anabolism; vancomycin biosynthesis; vancomycin formation; vancomycin synthesis
Parent terms: is a nonribosomal peptide biosynthetic process; is a peptide antibiotic biosynthetic process; is a carbohydrate derivative biosynthetic process
